Organism: Mus musculus
Source: miEAA, GO Annotations indirect mature

microRNAs (11):
- mmu-miR-615-5p
- mmu-miR-362-3p
- mmu-miR-466i-3p
- mmu-miR-205-5p
- mmu-miR-181a-5p
- mmu-miR-712-5p
- mmu-miR-301b-3p
- mmu-miR-684
- mmu-miR-329-3p
- mmu-miR-19b-3p
- mmu-miR-210-3p

microRNA set: negative regulation of CREB transcription factor activity (GO:0032792)
